microRNA set: POU domain binding
Species: Mus musculus
Database: miEAA, miRPathDB GO Molecular function mature

microRNAs (2):
- mmu-miR-503-5p
- mmu-miR-664-3p
